SCHIZOPHRENIA
Homo sapiens, Enrichr library GWAS Catalog 2025

Set type: genes mapped to variants associated with a trait
Resource: https://www.ebi.ac.uk/gwas

Genes (710):
SYT13, VPS13C, BNIP3L, DMTF1, SLC9B1, EGR1, IRF3, PODXL, BORCS8-MEF2B, PCDHB3, KIF26B, HLA-B, TYW5, GTF2H4, ZSWIM6, ACTR5, PHF2, TSR1, HLA-C, BDH2, SOWAHC, GPN1, NEK4, COA8, MDK,
DRG2, SMIM15, NOTCH4, ECM1, TMX2, SREBF2, SEC16B, TWF2, TSSK6, FEZ1, FAM53C, CACNA1I, SPHKAP, RLBP1, OGFOD2, HPF1, AGBL1, NT5DC2, GIGYF2, RBMS3, HSPE1-MOB4, OTUD7B, HARS1, SHMT2, PTK2B,
ZNF592, THAP11, GMIP, MRM2, CNKSR2, CHRNA5, TNFRSF13C, PSMA4, HIRIP3, CYP2D7, PCDH15, CNTNAP3, EEPD1, PARD6A, NAB2, NLRC5, ERI1, DRD2, FLOT1, R3HDM2, DRC3, PCDHA8, H2BC11, PCCB, NUDT1,
CR1L, GNL3, NPAS3, SBNO1, WBP1L, TBX1, GATAD2A, SEPTIN10, RYR3, PRMT1, PCDHAC2, PCDHA4, ADGRV1, PPP2R2A, ZKSCAN4, PPP3R1, GLYCTK, RAI1, CASP12, SPCS1, PLCB2, PCGF3, NCAN, PRR12, TRIM8,
NSD3, CTNNA1, ZNF860, MRAP2, SLTM, RD3L, TTC7B, STAC3, HSPE1, NKAPL, SFMBT1, AKAP10, MUSTN1, IK, JMJD1C, RIMS1, SHISA8, CDK2AP1, SPATS2L, DLG2, TOM1L2, PCNX1, PDE4B, IGSF9B, CENPE,
PPP2R3A, RANGAP1, BMPR1B, MTMR7, HYAL3, NAGA, NR4A2, VPS45, CYP2D6, CDIP1, MAN2A1, PTP4A1, PHF7, CENPM, EPHX2, SLCO6A1, PARD3, GFOD2, CNTN2, IMMP2L, LCAT, CD46, HYKK, ALAS1, MYO1A,
SFXN5, SYNGAP1, SREBF1, GRIN2A, LIN28B, FGFR1, ETS2, PBRM1, PTGIS, CHRNB4, POP7, RRAS, KIAA1217, THAP3, TCF4, ELAVL2, FXR1, GRIK3, SLC38A8, SNX8, ALDOA, VSIG2, BTG1, ARL3, CSMD1,
SLC7A6, INO80E, SF3B1, DNAH1, ZNF408, SEPTIN3, CLCN3, APH1A, TENM2, F2, SLC17A3, LSM1, RBKS, OR12D3, PSMD6, ZSCAN31, CNOT1, SAMD13, PPFIA2, FHIT, KDM3B, HLA-DQB1, POLR3H, NCK1, SGSM2,
BMP5, NRBF2, SRSF4, IL3RA, CCDC68, MGAT3, MPHOSPH9, TBC1D5, YWHAG, ERCC4, BANK1, BAG4, NAPRT, KDM4A, KALRN, NLGN4X, PLA2G15, NDST3, PTN, ZZEF1, ZNF365, YTHDF3, SLC4A10, MAU2, TAC3,
POM121L2, INA, DDX28, CYP17A1, ZKSCAN3, NMRAL1, SLC39A8, SLC38A7, NRN1L, PCDHA2, MECR, ASPHD1, ACSM1, HSPD1, GABBR2, DPYD, VRK2, PRKG2, UFM1, BCL2L12, PSMB10, OTOL1, QPCT, PHACTR3, ITIH4,
SLC12A4, NRP1, CPEB1, NUTF2, GNAT1, SLC45A1, CTNND1, FTCDNL1, NOM1, CREB3L1, NIN, SLC17A4, TLE3, LRP1, EEF1D, PPP1R3A, PCGF6, CD14, NDUFA13, FYN, AKAP6, CDSN, ANKRD44, ASH2L, SETD6,
CA14, SOX5, PBX4, SGMS1, H3C4, RENBP, STIMATE, ARHGAP31, ESAM, ZSCAN2, HSPA1A, PJA1, AS3MT, PLCL1, PSD3, BTN3A1, CISD2, ERGIC3, EMX1, TCF20, PCDHA13, ZFYVE28, PRKD3, STAG1, ENOX1,
CARMIL1, TBX6, SMDT1, CRHR1, PCDH20, SORCS3, KCNG2, TRIM27, ABCB9, NDUFA6, ZNF804A, CUL3, BAG5, ANK3, CA8, ANAPC7, DCLK3, MMP16, RORA, HHAT, GRIA1, FOXN2, STIMATE-MUSTN1, IREB2, CTRL,
SPAG16, FUT9, MED8, CDC25C, CLSTN3, HARBI1, YWHAE, NMB, ZSCAN23, PLEKHO1, PPP4C, NRXN3, TNXB, ZNF184, DDR1, RFTN2, AKT3, FOXP1, PCDHA9, HAPLN4, DPP4, ZDHHC2, SMIM45, EFHD1, PCDHA3,
MINDY2, ARHGAP4, PCDHA1, CSDC2, TENM3, STAB1, KCTD13, PUS7, CORO7, SPATA31D1, CXCL12, HLA-DMB, H2AC14, CCDC39, CTDP1, NOS1, NOL4, MSI2, PTBP2, TRANK1, MEF2C, PRKD1, NKAIN2, CENPT, HLA-DOB,
PPARGC1A, PAK6, VPS37A, TLE1, PHETA2, SMG6, NOSIP, RPRD2, MAD1L1, LINGO2, ELAVL4, PLPP5, PSORS1C1, FBXO11, TAF5, TDRD9, MAN2A2, TNNC1, KCNJ13, MOB4, DDHD2, NAA11, LMBR1, BTN2A2, HIP1R,
MTRFR, TRMT61A, PRKG1, CILP2, KLC1, CLU, HSPB1, NISCH, MGAT4C, MAGI2, PPP2R2B, PTPRU, ADAM10, GSX2, TLCD3B, SLC4A1AP, BABAM2, PRRC2A, NDUFS4, PCLO, CHADL, CORO7-PAM16, STAT6, THOC7, FAM184A,
ATP2A2, MSL2, TTC12, ST3GAL3, HACE1, PCDHA10, PCDHA6, HCN1, PPP1R10, HARS2, SRPK2, PSKH1, DSCAM, PPM1M, BRD1, NGF, FUT2, CACNA1C, PSMD11, XRCC3, CLC, MAPK3, DND1, RANBP10, TMTC1,
RASSF1, HLA-DQA1, L3MBTL2, FLRT2, LPAR2, NT5C2, RGS6, SPECC1, SELENOH, EDC4, CEBPZ, MRPS21, XPNPEP3, TENT4B, TLR9, NEK1, BORCS7, RCN3, NDUFA2, AP3B2, LRRIQ3, RELN, ANKRD63, CDH11, ITIH3,
GRM3, NSUN6, ZC3H7B, TMCO6, ATP5MK, AGAP1, GRAMD1B, SFXN2, SERPING1, FANCL, EMB, LEMD2, TSNAXIP1, SNAP91, NEMP1, SEMA3G, NFATC3, SH3RF1, CYP26B1, PPP2R5E, PHF3, RCBTB1, BOLL, EPC2, CHRM4,
LETM2, DPEP3, NRGN, SNX19, TNKS, PTPRF, PYCR3, DOC2A, PPP1R13B, PLCH2, LRRN3, NDUFAF7, KCNV1, MRTFA, CIART, HLA-DRB1, SLC7A6OS, RALGPS1, PKNOX2, GSDME, NGEF, ZDHHC5, CARMIL2, SRA1, BRINP2,
CSF2RA, TMEM243, MKNK1, PDCD11, CALHM3, IGIP, CKAP5, CXXC4, ARHGAP1, MARS2, ADAMTS6, CERS5, ZEB2, FOXO3, MRPL33, ASAH2, PRSS16, CALHM2, SLC35G2, SEC11A, CALHM1, GOLGA6L4, CEBPG, GNB1L, CNTNAP5,
ESRP2, DCAF6, PCDHA7, SLC17A1, MYO15A, TSPAN18, CALN1, SIPA1L2, POLG, REEP2, EXOC2, ROBO1, RERE, ATXN7, FZD1, HSPA9, ENKD1, DNAJA3, CLP1, CKB, ACADS, GSDMD, ETF1, PSCA, COQ10B,
DGKI, MED19, MPC2, RILPL2, WDR82, SRR, TAOK2, YPEL3, KDM4C, CWC22, MUCL3, ALPK3, CCDC60, RPS19BP1, PLAA, DPEP2, MOB3C, BAP1, KCNMA1, KMT2E, ARL6IP4, LRRTM4, MCHR1, CPT1C, ZNF536,
WDR73, SNX29, SH3BP4, SEZ6L2, BTBD18, EYS, MLH1, ZFYVE21, ZMAT2, UBE2G1, GALNT10, SUPT7L, ELAPOR2, GABBR1, GPM6A, NXPH4, TMEM219, HFE, PEPD, FURIN, YPEL4, PRDM14, DMAC2, YJEFN3, CACNB2,
RTN1, SUGP1, ZDHHC21, SATB2, PPP1R16B, TSNARE1, TIGD5, AMBRA1, ATG13, LIPC, SLC32A1, KCNB1, TM6SF2, ADAMTSL3, CNTN4, WDR55, RPEL1, TMEFF2, SNORC, RFT1, NDRG4, TRIM26, ADM5, BMAL1, MROH6,
CDH13, SULT6B1, B3GAT1, MATN1, KMT5A, CEACAM21, WBP2NL, ANKRD30A, ATP5MJ, KIT, CNNM2, PITPNM2, LUZP2, BAK1, BTN3A2, ACD, CHRNA2, ASPG, ITIH1, MSTN, ATPAF2, UQCC5, NMUR2, SDCCAG8, H2AC11,
GDPD3, GID4, ZNF311, BCL11B, DNAJC19, MEF2B, CCDC182, CEP170, DUS2, GPD1L, MSANTD2, PCDHA5, MSRA, SP4, BAG6, COL21A1, DCC, PRMT7, DGKZ, ATXN7L3B, TAB1, MECP2, STAR, ANP32E, PRRG2,
CHRNA3, GLT8D1, EP300, GCC2, STT3A, GFRA3, SCAF1, TMEM17, FES, SGCD
